Organism: Homo sapiens
Source: Gene Ontology annotations
Aspect: molecular function
Evidence codes: IBA biological aspect of ancestor; IDA direct assay; IEA electronic annotation

Genes annotated directly (4):
- BRDT (bromodomain testis associated): enables, IEA
- THAP7 (THAP domain containing 7): enables, IDA (occurs in chromatin) PMID:15561719
- BRD4 (bromodomain containing 4): enables, IDA PMID:20871596; IDA PMID:23086925; IDA PMID:23317504; IDA PMID:29176719
- TDRD3 (tudor domain containing 3): enables, IDA PMID:21172665; IBA

Further genes annotated to more specific terms (15):
BAZ2A BRD2 DPF2 KDM4A L3MBTL1 L3MBTL2 MBTD1 MSL3 MSL3B NCAPD3 NCAPG2 PWP1 TAF1 TP53BP1 TTLL12

GO term: histone H4 reader activity
A histone reader that specifically binds either to an unmodified histone H4 or a form modified by a post-translational modification on a specific residue. The most common PTMs on histones are methylation, acetylation and phosphorylation.
Identifier: GO:0140008
Parent terms: is a histone reader activity
Child terms with annotated genes: histone H4K20me2 reader activity (6); histone H4K12ac reader activity (2); histone H4K5ac reader activity (2); histone H4K16ac reader activity (6); histone H4K8ac reader activity (1); histone H4K20me1 reader activity (5); histone H4K20me3 reader activity (1)
